Disease: Fukutin-related limb-girdle muscular dystrophy R13
Species: Homo sapiens
Database: Orphanet rare diseases and associated genes
Description: A form of limb-girdle muscular dystrophy characterized by an infantile onset of hypotonia, axial and proximal lower limb weakness (with severe weakness noted after febrile illnesses), cardiomyopathy and normal or reduced intelligence. Hypertrophy of calves, thighs, and triceps have also been reported in some cases.
Identifier: ORPHA:206554
Parent terms: is a Neuromuscular disease with dilated cardiomyopathy; is a Congenital disorder of glycosylation with dilated cardiomyopathy; is a Disorder of O-mannosylglycan synthesis; is a Congenital disorder of glycosylation with neurological involvement; is a Autosomal recessive limb-girdle muscular dystrophy; is a Qualitative or quantitative defects of fukutin

Associated genes (1):
- FKTN (fukutin): disease-causing germline mutation(s), PMID:20301582
